# lamellipodium assembly

Organism: Mus musculus
Source: miEAA, miRPathDB GO Biological process mature

microRNAs (1):
mmu-miR-2861
